negative regulation of phospholipase C/protein kinase C signal transduction
Homo sapiens, Gene Ontology annotations

Any process that stops, prevents or reduces the frequency, rate or extent of phospholipase C/protein kinase C signal transduction.

Identifier: GO:0160195
Synonyms: negative regulation of PLC/PKC signal transduction
Parent terms: is a negative regulation of intracellular signal transduction
Regulates: negatively regulates phospholipase C/protein kinase C signal transduction
Aspect: biological process
Evidence codes: IDA direct assay; IEA electronic annotation; ISS sequence or structural similarity

Genes annotated directly (4):
- DGKD (diacylglycerol kinase delta): involved in, ISS; IEA
- EDN1 (endothelin 1): involved in, IDA (part of endothelin receptor signaling pathway) PMID:16820593
- DGKG (diacylglycerol kinase gamma): involved in, ISS; IEA
- MIR133A1 (microRNA 133a-1): involved in, ISS (occurs in regular ventricular cardiac myocyte)
